Phenotype: decreased mitotic checkpoint complex level
Species: Schizosaccharomyces pombe
Database: PomBase single-locus phenotype annotations
Description: A physical cellular phenotype observed in the vegetative growth phase of the life cycle in which cells contain fewer mitotic checkpoint complexes than normal.
Identifier: FYPO:0005782
Synonyms: decreased mitotic checkpoint complex level during vegetative growth; mitotic checkpoint complexes present at decreased level; reduced mitotic checkpoint complex level
Parent terms: is a altered level of macromolecular complex during vegetative growth; is a abnormal cellular physical quality phenotype during vegetative growth

Genes whose perturbation gives this phenotype (1):
- mph1 (dual-specificity protein kinase Mph1): mph1-kd (amino_acid_mutation, Not assayed or wild type, Western blot assay) PMID:26882497
